Organism: Homo sapiens
Source: HGNC gene groups

Members (3):
- NFYA
- NFYB
- NFYC

Gene group: Nuclear transcription factor Y (NFY)
References: PMID:23977444.
Identifier: HGNC group 3651
